Organism: Homo sapiens
Source: GenCC gene-disease validity submissions

Genes (1):
- CCN6 (cellular communication network factor 6): definitive (autosomal recessive, ClinGen) PMID:12819927 PMID:22791401; strong (autosomal recessive, Labcorp Genetics (formerly Invitae)) PMID:10471507 PMID:15601861; supportive (autosomal recessive, Orphanet) PMID:10471507 PMID:22987568; strong (autosomal recessive, PanelApp Australia) PMID:10471507

Disease: progressive pseudorheumatoid arthropathy of childhood
Identifier: MONDO:0008827
